Organism: Aspergillus nidulans FGSC A4
Source: Gene Ontology annotations
Aspect: molecular function
Evidence codes: IBA biological aspect of ancestor; IEA electronic annotation

Genes annotated directly (1):
- ANIA_10913 (uncharacterized protein): enables, IBA

Genes annotated directly: enables, IEA (10):
ANIA_00380, ANIA_02529, ANIA_03184, ANIA_03432, ANIA_05907, ANIA_08605, ANIA_08631, ANIA_10222, cyp4, pin1

Further genes annotated to more specific terms (176):
ANIA_03223, ku80, fprA, ANIA_01363, ANIA_05782, ANIA_02930, ANIA_10841, ANIA_06037, ANIA_02293, rpt4, ANIA_06767, mph1, ANIA_08417, ANIA_03691, prp5, rrd1, ANIA_08249, sec53, ANIA_02716, idi1, ANIA_04934, agm1, ANIA_01009, ANIA_03797, maiA,
dbp2, tpiA, ANIA_05623, ANIA_06085, ANIA_07625, ANIA_10194, ANIA_03653, ANIA_00370, sub2, ded1, cbf5, ANIA_02087, ANIA_03112, ANIA_04412, ANIA_07246, ANIA_01715, nudG, uncA, fkbp3, ANIA_03170, ANIA_02951, ANIA_02440, klpA, ANIA_10883, uncB,
ANIA_10936, mri1, ANIA_05908, ANIA_05092, ANIA_10110, ANIA_05970, ANIA_06875, ANIA_08201, ANIA_07588, pdiA, rvb1, ANIA_06165, mrh4, dbp9, cyp3, cyp1, nudA, ANIA_04727, cyp10, bimC, ANIA_00984, ku70, trpC, cwc27, ANIA_00075,
ANIA_09496, ANIA_07350, ANIA_00958, cyp6, dbp5, has1, ANIA_08862, ANIA_07652, spb4, ANIA_11001, fkbB, ANIA_10757, ANIA_11135, ANIA_04555, mak5, myoA, ANIA_02739, ANIA_00072, ANIA_07994, fal1, ANIA_03059, drs1, ANIA_05514, rrd2, pif1,
ANIA_09189, ANIA_04706, ANIA_00133, rok1, dhh1, cpr2, ANIA_02525, kipA, ANIA_05617, ANIA_10497, rrp3, ANIA_05839, chl1, ANIA_05278, ANIA_03721, dbp10, ANIA_09436, ANIA_03970, ANIA_00253, ANIA_02138, ANIA_06007, ANIA_01594, ANIA_02410, ANIA_05387, pin4,
ANIA_00401, dbp7, ANIA_10612, ANIA_06707, ANIA_00646, ANIA_05992, ANIA_02491, rvb2, ANIA_06988, cpr6, ANIA_05343, ANIA_00637, ANIA_04721, rpt1, ANIA_02777, ANIA_05827, tif1, cyp8, ANIA_06936, dbp4, ANIA_00228, ANIA_05406, pgmB, ANIA_07014, ANIA_00851,
ANIA_02213, dbp3, rpt3, ANIA_11065, ANIA_04591, ANIA_07211, ANIA_09031, ANIA_04032, ANIA_03124, ANIA_06866, erg2, ANIA_00248, ANIA_08259, ANIA_04669, ANIA_06585, prp28, dbp8, fpr4, ANIA_06070, manA, ANIA_04723, ANIA_01078, ANIA_04236, ANIA_04432, kipB,
ANIA_00894

GO term: isomerase activity
Catalysis of the geometric or structural changes within one molecule. Isomerase is the systematic name for any enzyme of EC class 5.
Identifier: GO:0016853
Parent terms: is a catalytic activity
Child terms with annotated genes: racemase and epimerase activity (14); cis-trans isomerase activity (22); intramolecular oxidoreductase activity (33); intramolecular transferase activity (17); intramolecular lyase activity (2); macromolecular conformation isomerase activity (98)
